# mir-103

Organism: Mus musculus
Source: miEAA, miRBase Family precursor

microRNAs (3):
mmu-mir-103-2, mmu-mir-103-1, mmu-mir-107
